# developmental and epileptic encephalopathy, 44

Organism: Homo sapiens
Source: GenCC gene-disease validity submissions

Genes (1):
- UBA5 (ubiquitin like modifier activating enzyme 5): strong (autosomal recessive, Labcorp Genetics (formerly Invitae)) PMID:771982 PMID:27545674; strong (autosomal recessive, PanelApp Australia) PMID:26872069 PMID:27545674; definitive (autosomal recessive, G2P) PMID:27545674 PMID:27545681

Identifier: MONDO:0014933
